gamma-glutamyl transpeptidase deficiency
Rattus norvegicus, Rat Genome Database disease ontology annotations

An amino acid metabolic disorder characterized by accumulation of glutathione in the plasma and urine that has material basis in homozygous or compound heterozygous mutation in GGT1 on 22q11.23.

Identifier: DOID:0111257
Synonyms: gamma-glutamyl transferase deficiency; gamma-glutamyltransferase deficiency; Gamma-glutamyltranspeptidase deficiency; GGT1 deficiency; GGT DEFICIENCY; Glutathionuria
Parent terms: is a autosomal recessive disease; is a amino acid metabolic disorder
Evidence codes: ISO sequence orthology

Genes annotated directly (1):
- Ggt1 (gamma-glutamyltransferase 1): ISO from CTD; ISO from OMIM; ISO from ClinVar PMID:25741868
